GO term: fucose-1-phosphate guanylyltransferase activity
Species: Xenopus tropicalis
Database: Gene Ontology annotations
Description: Catalysis of the reaction: beta-L-fucose 1-phosphate + GTP + H+ = diphosphate + GDP-beta-L-fucose.
Identifier: GO:0047341
Synonyms: GTP:fucose-1-phosphate guanylyltransferase activity
Parent terms: is a guanylyltransferase activity
Aspect: molecular function
Evidence codes: IBA biological aspect of ancestor; IEA electronic annotation

Genes annotated directly (2):
- fpgtl (fucose-1-phosphate guanylyltransferase like): enables, IEA; IBA
- LOC116410499: enables, IBA
